Organism: Homo sapiens
Source: Harmonizome dataset Kinase Library Tyrosine Kinome Atlas
Set type: kinase
Association: substrate-kinase associations from high-thorughput and low-thoroughput phosphoproteomics data
Measurement: protein expression by mass spectrometry

Genes (100):
- ARHGEF15 (Rho guanine nucleotide exchange factor 15)
- SIPA1L1 (signal induced proliferation associated 1 like 1)
- RPS29 (ribosomal protein S29)
- RFTN1 (raftlin, lipid raft linker 1)
- LILRB1 (leukocyte immunoglobulin like receptor B1)
- NFYA (nuclear transcription factor Y subunit alpha)
- LOC102725035 (leukocyte immunoglobulin-like receptor subfamily B member 3)
- UBE2E1 (ubiquitin conjugating enzyme E2 E1)
- UBE2E3 (ubiquitin conjugating enzyme E2 E3)
- UBE2E2 (ubiquitin conjugating enzyme E2 E2)
- GBF1 (golgi brefeldin A resistant guanine nucleotide exchange factor 1)
- CEP89 (centrosomal protein 89)
- FCMR (Fc mu receptor)
- FHIT (fragile histidine triad diadenosine triphosphatase)
- SLC6A8 (solute carrier family 6 member 8)
- KAT2B (lysine acetyltransferase 2B)
- MX2 (MX dynamin like GTPase 2)
- CD300LB (CD300 molecule like family member b)
- TCHP (trichoplein keratin filament binding)
- DAPP1 (dual adaptor of phosphotyrosine and 3-phosphoinositides 1)
- KAT2A (lysine acetyltransferase 2A)
- TCF25 (TCF25 ribosome quality control complex subunit)
- UNG (uracil DNA glycosylase)
- EGR1 (early growth response 1)
- DOK3 (docking protein 3)
- RPS16 (ribosomal protein S16)
- RPL36AL (ribosomal protein L36a like)
- GIMAP4 (GTPase, IMAP family member 4)
- CKAP4 (cytoskeleton associated protein 4)
- PBX2 (PBX homeobox 2)
- KAZN (kazrin, periplakin interacting protein)
- MIS18BP1 (MIS18 binding protein 1)
- KMT5A (lysine methyltransferase 5A)
- GCHFR (GTP cyclohydrolase I feedback regulator)
- N4BP2 (NEDD4 binding protein 2)
- ELP3 (elongator acetyltransferase complex subunit 3)
- NAALADL2 (N-acetylated alpha-linked acidic dipeptidase like 2)
- PTBP3 (polypyrimidine tract binding protein 3)
- SPECC1L (sperm antigen with calponin homology and coiled-coil domains 1 like)
- AP1AR (adaptor related protein complex 1 associated regulatory protein)
- WDR1 (WD repeat domain 1)
- TGFB1I1 (transforming growth factor beta 1 induced transcript 1)
- THOC2 (THO complex subunit 2)
- IL7R (interleukin 7 receptor)
- VPS28 (VPS28 subunit of ESCRT-I)
- PCYOX1 (prenylcysteine oxidase 1)
- CSNK2A2 (casein kinase 2 alpha 2)
- DGKK (diacylglycerol kinase kappa)
- CCSER1 (coiled-coil serine rich protein 1)
- RGS10 (regulator of G protein signaling 10)
- SRP14 (signal recognition particle 14)
- PDCD4 (programmed cell death 4)
- SCAF8 (SR-related CTD associated factor 8)
- NCKAP5 (NCK associated protein 5)
- VCP (valosin containing protein)
- DHX30 (DExH-box helicase 30)
- GTF2E1 (general transcription factor IIE subunit 1)
- SMG8 (SMG8 nonsense mediated mRNA decay factor)
- SPECC1 (sperm antigen with calponin homology and coiled-coil domains 1)
- SRCIN1 (SRC kinase signaling inhibitor 1)
- JUN (Jun proto-oncogene, AP-1 transcription factor subunit)
- SON (SON DNA and RNA binding protein)
- PDXDC1 (pyridoxal dependent decarboxylase domain containing 1)
- NYAP2 (neuronal tyrosine-phosphorylated phosphoinositide-3-kinase adaptor 2)
- LY9 (lymphocyte antigen 9)
- GEMIN8 (gem nuclear organelle associated protein 8)
- STARD13 (StAR related lipid transfer domain containing 13)
- MFAP3L (microfibril associated protein 3 like)
- UBASH3A (ubiquitin associated and SH3 domain containing A)
- SBF1 (SET binding factor 1)
- ABCC3 (ATP binding cassette subfamily C member 3)
- LSM14B (LSM family member 14B)
- ZNF169 (zinc finger protein 169)
- FCRL6 (Fc receptor like 6)
- F5 (coagulation factor V)
- AHSA1 (activator of HSP90 ATPase activity 1)
- SLC39A3 (solute carrier family 39 member 3)
- FNBP1 (formin binding protein 1)
- PCDH7 (protocadherin 7)
- BCAS2 (BCAS2 pre-mRNA processing factor)
- U2SURP (U2 snRNP associated SURP domain containing)
- TBL1XR1 (TBL1X/Y related 1)
- NOSIP (nitric oxide synthase interacting protein)
- HAVCR1 (hepatitis A virus cellular receptor 1)
- RTN3 (reticulon 3)
- RAB34 (RAB34, member RAS oncogene family)
- FKBP6 (FKBP prolyl isomerase family member 6 (inactive))
- RABGAP1L (RAB GTPase activating protein 1 like)
- CHERP (calcium homeostasis endoplasmic reticulum protein)
- NACC1 (nucleus accumbens associated 1)
- MVB12A (multivesicular body subunit 12A)
- UTP18 (UTP18 small subunit processome component)
- FHOD1 (formin homology 2 domain containing 1)
- EPHA7 (EPH receptor A7)
- GPR19 (G protein-coupled receptor 19)
- PARD6B (par-6 family cell polarity regulator beta)
- SVBP (small vasohibin binding protein)
- PTPRH (protein tyrosine phosphatase receptor type H)
- STAMBPL1 (STAM binding protein like 1)
- EXPH5 (exophilin 5)

Gene list: ITK
IL2-inducible T-cell kinase. This gene encodes an intracellular tyrosine kinase expressed in T-cells. The protein contains both SH2 and SH3 domains which are often found in intracellular kinases. It is thought to play a role in T-cell proliferation and differentiation. [provided by RefSeq, Jul 2008] (NCBI Entrez Gene Database, 3702)
